GO term: phosphatidylserine metabolic process
Species: Candidozyma auris
Database: Gene Ontology annotations
Description: The chemical reactions and pathways involving phosphatidylserines, any of a class of glycerophospholipids in which the phosphatidyl group is esterified to the hydroxyl group of L-serine. They are important constituents of cell membranes.
Identifier: GO:0006658
Synonyms: phosphatidylserine metabolism
Parent terms: is a modified amino acid metabolic process; is a glycerophospholipid metabolic process
Aspect: biological process
Evidence codes: IEA electronic annotation

Genes annotated directly (1):
- B9J08_005295: acts upstream of or within, IEA
